Organism: Homo sapiens
Source: TransmiR v3, ChIP-seq

Level 1: binding at a predicted promoter (9):
hsa-mir-1302-3, hsa-mir-6072, hsa-mir-1302-10, hsa-mir-4793, hsa-mir-12136, hsa-mir-486-1, hsa-mir-6859-2, hsa-mir-5093, hsa-mir-7-3

Level 2: binding at a promoter supported by high-throughput data (7):
hsa-mir-1253, hsa-mir-1255a, hsa-mir-4485, hsa-mir-4727, hsa-mir-5001, hsa-mir-6859-3, hsa-mir-8066

Transcription factor: HOXD1 (homeobox D1)
